Organism: Canis lupus familiaris
Source: Gene Ontology annotations
Aspect: molecular function
Evidence codes: IEA electronic annotation

Genes annotated directly (1):
- SCN5A (sodium voltage-gated channel alpha subunit 5): enables, IEA

GO term: voltage-gated sodium channel activity involved in Purkinje myocyte action potential
Enables the transmembrane transfer of a sodium ion by a voltage-gated channel through the plasma membrane of a Purkinje myocyte contributing to the depolarization phase of an action potential. A voltage-gated channel is a channel whose open state is dependent on the voltage across the membrane in which it is embedded.
Identifier: GO:0086062
Parent terms: is a voltage-gated sodium channel activity involved in cardiac muscle cell action potential
